Set: abnormality of the spinocerebellar tracts
Species: Homo sapiens
Database: Harmonizome dataset HPO Gene-Disease Associations
Description: An abnormality of the spinocerebellar tracts, a set of axonal fibers originating in the spinal cord and terminating in the ipsilateral cerebellum. The spinocerebellar tract convey information to the cerebellum about limb and joint position (proprioception). They comprise the ventral spinocerebellar tract (FMA:72642), the anterior spinocerebellar tract (FMA:72642), and the posterior spinocerebellar tract (FMA:72641). (Human Phenotype Ontology, HP_0003133)
Link: http://compbio.charite.de/hpoweb/showterm?id=HP:0003133
Set type: phenotype
Association: gene-phenotype associations by mapping disease genes to disease phenotypes
Measurement: association by data aggregation

Genes (6):
- GCLC (glutamate-cysteine ligase catalytic subunit)
- ATXN3 (ataxin 3)
- MAN2B1 (mannosidase alpha class 2B member 1)
- ATXN2 (ataxin 2)
- PLP1 (proteolipid protein 1)
- ATXN1 (ataxin 1)
